Organism: Macaca mulatta
Source: Gene Ontology annotations
Aspect: molecular function
Evidence codes: IBA biological aspect of ancestor; IEA electronic annotation

Genes annotated directly (3):
- BMP2K (BMP2 inducible kinase): enables, IBA; IEA
- ANKRD44 (ankyrin repeat domain 44): enables, IBA
- ANKRD52 (ankyrin repeat domain 52): enables, IBA

Genes annotated directly: enables, IEA (4):
PPP1R12C PPP1R12B PPP1R12A SBF2

Further genes annotated to more specific terms (95):
A0A5F7ZI07, A0A5F7ZSY3, A0A5F8AEL1, A0A5F8AIH6, AMBRA1, ANKRD28, ANP32E, ARPP19, B3GAT3, BMP2, BOD1, CALM1, CALM2, CALM3, CD33, CDCA2, CIP2A, CNEP1R1, CRY2, CSNK2A1, CTNND1, F6PNW7, GNA12, H9H5J9, HSP90AB1,
HSP90B1, IGBP1, IGFBP3, ITGA1, LGALS3, LMTK2, LOC114669841, LOC697876, MGAT5, MYOZ1, PABIR2, PABIR3, PHACTR4, PLEK, PPME1, PPP1R10, PPP1R11, PPP1R14A, PPP1R14B, PPP1R14C, PPP1R14D, PPP1R15A, PPP1R15B, PPP1R16A, PPP1R16B,
PPP1R17, PPP1R1A, PPP1R1B, PPP1R1C, PPP1R2, PPP1R26, PPP1R2C, PPP1R3B, PPP1R7, PPP2R1A, PPP2R2A, PPP2R2B, PPP2R2C, PPP2R2D, PPP2R3A, PPP2R5A, PPP2R5B, PPP2R5C, PPP2R5D, PPP2R5E, PPP4R2, PPP4R3A, PPP4R3B, PPP4R4, PPP6R1,
PPP6R2, PPP6R3, PRR3, PTN, PTPA, RCAN1, RCAN2, RCAN3, STX12, STYX, STYXL1, TESC, TIPRL, TPRN, TRIR, URI1, VCAN, VRK3, WBP11, YWHAB

GO term: phosphatase regulator activity
Binds to and modulates the activity of a phosphatase, an enzyme which catalyzes of the removal of a phosphate group from a substrate molecule.
Identifier: GO:0019208
Parent terms: is a enzyme regulator activity
Child terms with annotated genes: phosphatase activator activity (26); phosphatase inhibitor activity (39); protein phosphatase regulator activity (89)
